GO term: host-mediated perturbation of viral RNA genome replication
Species: Macaca mulatta
Database: Gene Ontology annotations
Description: A process in which a host organism alters or subverts viral RNA genome replication.
Identifier: GO:0044830
Synonyms: modulation by host of viral RNA genome replication; regulation by host of viral RNA genome replication
Parent terms: is a host-mediated perturbation of viral process
Regulates: regulates viral RNA genome replication
Aspect: biological process
Evidence codes: IEA electronic annotation

Genes annotated directly: involved in, IEA (4):
FMR1 PHB1 TMEM41B FBXL2
